Disease: Recurrent viral infection
Species: Homo sapiens
Database: DisGeNET, all sources
UMLS: C1837066
Class: Finding

Score 0.1 to 0.3 (32):
- ADA (adenosine deaminase)
- CD8A (CD8 subunit alpha)
- CTPS1 (CTP synthase 1)
- ELANE (elastase, neutrophil expressed)
- GATA2 (GATA binding protein 2)
- GFI1 (growth factor independent 1 transcriptional repressor)
- IL2RA (interleukin 2 receptor subunit alpha)
- IL7R (interleukin 7 receptor)
- JAK3 (Janus kinase 3)
- MCM4 (minichromosome maintenance complex component 4)
- CIITA (class II major histocompatibility complex transactivator)
- NFKB2 (nuclear factor kappa B subunit 2)
- PNP (purine nucleoside phosphorylase)
- PGM3 (phosphoglucomutase 3)
- RAG1 (recombination activating 1)
- RAG2 (recombination activating 2)
- RFX5 (regulatory factor X5)
- RFXAP (regulatory factor X associated protein)
- SRP54 (signal recognition particle 54)
- STAT1 (signal transducer and activator of transcription 1)
- STK4 (serine/threonine kinase 4)
- TYK2 (tyrosine kinase 2)
- ZAP70 (zeta chain of T cell receptor associated protein kinase 70)
- RFXANK (regulatory factor X associated ankyrin containing protein)
- TCIRG1 (T cell immune regulator 1, ATPase H+ transporting V0 subunit a3)
- MALT1 (MALT1 paracaspase)
- EPG5 (ectopic P-granules 5 autophagy tethering factor)
- DCLRE1C (DNA cross-link repair 1C)
- NHEJ1 (non-homologous end joining factor 1)
- DOCK8 (dedicator of cytokinesis 8)
- MAGT1 (magnesium transporter 1)
- RNF168 (ring finger protein 168)
